# increased cyclin-dependent protein kinase activity

Organism: Schizosaccharomyces pombe
Source: PomBase single-locus phenotype annotations

A molecular function phenotype in which the observed rate of a cyclin-dependent protein kinase activity is increased.

Genes whose perturbation gives this phenotype (1):
- clp1 (Cdc14 family protein phosphatase Clp1): clp1delta (deletion, Enzyme assay data) PMID:15911625

Further genes annotated to more specific terms (2):
nuc2, rum1

Identifier: FYPO:0004319
Parent terms: is a increased catalytic activity; is a abnormal protein kinase activity
Child terms with annotated genes: increased cyclin-dependent protein kinase activity during cellular response to pheromone (2)
